Organism: Schizosaccharomyces pombe
Source: Gene Ontology annotations
Aspect: biological process
Evidence codes: IEA electronic annotation

Genes annotated directly (3):
- SPOM_SPAC869.03C (urea transporter): involved in, IEA
- SPOM_SPBC23G7.13C (urea transporter): involved in, IEA
- SPOM_SPBPB8B6.02C (urea transporter): involved in, IEA

GO term: spermidine transmembrane transport
The process in which spermidine is transported across a membrane.
Identifier: GO:1903711
Parent terms: is a spermidine transport; is a polyamine transmembrane transport
